Organism: Rattus norvegicus
Source: Rat Genome Database disease ontology annotations
Evidence codes: ISO sequence orthology

Genes annotated directly (4):
- Lsr (lipolysis stimulated lipoprotein receptor): ISO from ClinVar PMID:15265030
- Atp8b1 (ATPase phospholipid transporting 8B1): ISO from ClinVar PMID:10323248
- Abcb4 (ATP binding cassette subfamily B member 4): ISO from ClinVar PMID:11313316
- Abcb11 (ATP binding cassette subfamily B member 11): ISO from ClinVar PMID:10579978; ISO from ClinVar PMID:18395098

Further genes annotated to more specific terms (10):
Sema7a Tjp2 Kif12 Nr1h4 Zfyve19 Pskh1 Slc51a Myo5b Usp53 Vps33b

Disease: progressive familial intrahepatic cholestasis
An intrahepatic cholestasis characterized by early onset of chronic unremitting cholestasis of hepatocellular origin that progresses to hepatic fibrosis, cirrhosis, and end-stage liver disease before adulthood.
Identifier: DOID:0070221
Synonyms: PFIC
Parent terms: is a intrahepatic cholestasis; is a genetic disease
Child terms with annotated genes: progressive familial intrahepatic cholestasis 2 (1); progressive familial intrahepatic cholestasis 3 (3); progressive familial intrahepatic cholestasis 4 (2); progressive familial intrahepatic cholestasis 5 (1); progressive familial intrahepatic cholestasis 1 (3); Progressive Familial Intrahepatic Cholestasis 12 (1); Progressive Familial Intrahepatic Cholestasis 9 (1); Progressive Familial Intrahepatic Cholestasis 7 (1); Progressive Familial Intrahepatic Cholestasis 6 (1); Progressive Familial Intrahepatic Cholestasis 8 (1); Progressive Familial Intrahepatic Cholestasis 10 (1); Progressive Familial Intrahepatic Cholestasis 11 (1); Progressive Familial Intrahepatic Cholestasis 13 (1)
